autosomal recessive limb-girdle muscular dystrophy type 2C
Caenorhabditis elegans, Alliance of Genome Resources disease annotations

An autosomal recessive limb-girdle muscular dystrophy that has material basis in homozygous mutation in the gamma-sarcoglycan gene (SGCG) on chromosome 13q12.

Identifier: DOID:0110277
Synonyms: autosomal recessive limb-girdle muscular dystrophy 5; DMDA; DMDA1; Duchenne-like muscular dystrophy, autosomal recessive, type 1; gamma-sarcoglycanopathy; LGMD2C
Parent terms: is a autosomal recessive limb-girdle muscular dystrophy
Evidence codes: IEA electronic annotation

Associated genes (1):
- sgn-1 (Sarcoglycan complex subunit protein): implicated via orthology, IEA based on SGCG (Hsa), Sgcg (Mmu)
